# Ctcfl

Organism: Mus musculus
Source: miEAA, miRTarBase mature

microRNAs (2):
mmu-miR-546 mmu-miR-709
